Relations of Saccharomyces cerevisiae TWF1 in curated interaction databases, through Pathway Commons

TWF1 interacts with ART5 (IntAct/BioGRID) [PMID 20489023]; CAP1 (BioGRID) [PMID 11604420]; CAP2 (BioGRID) [PMID 11604420]; NAB2 (BioGRID) [PMID 19840948].